# Hydromyelia

Organism: Homo sapiens
Source: Human Phenotype Ontology gene annotations

Dilation of central canal from incomplete fusion of the posterior columns or persistence of the primitive large canal of the embryo.

Genes with this phenotype in their diseases (3):
- B4GAT1 (beta-1,4-glucuronyltransferase 1): muscular dystrophy-dystroglycanopathy (congenital with brain and eye anomalies), type A13 (OMIM:615287, 1/4)
- MBTPS2 (membrane bound transcription factor peptidase, site 2): IFAP syndrome 1, with or without BRESHECK syndrome (OMIM:308205, 1/13)
- VANGL1 (VANGL planar cell polarity protein 1): familial caudal dysgenesis (OMIM:600145, 1/4)

Identifier: HP:0100565
Parent terms: is a Spinal cord lesion
